Endothelial cells, Head
Mus musculus, singleCellBase

Papers: Spatiotemporal single-cell analysis of gene expression in the Mouse suprachiasmatic nucleus
Tissue: Head

Markers, PMID 32066983 (1):
Itm2a
